# negative regulation of inositol phosphate biosynthetic process

Organism: Saccharomyces cerevisiae S288C
Source: Gene Ontology annotations
Aspect: biological process
Evidence codes: IMP mutant phenotype

Any process that decreases the rate, frequency or extent of inositol phosphate biosynthesis. Inositol phosphate biosynthetic processes are the chemical reactions and pathways resulting in the formation of an inositol phosphate, 1,2,3,4,5,6-cyclohexanehexol, with one or more phosphate groups attached.

Genes annotated directly (1):
- SNF1 (AMP-activated serine/threonine-protein kinase catalytic subunit SNF1): involved in, IMP PMID:38224949

Identifier: GO:0010920
Synonyms: negative regulation of inositol phosphate biosynthesis
Parent terms: is a negative regulation of phosphorus metabolic process; is a regulation of inositol phosphate biosynthetic process; is a negative regulation of carbohydrate metabolic process; is a negative regulation of alcohol biosynthetic process
Regulates: negatively regulates inositol phosphate biosynthetic process
